Organism: Xenopus tropicalis
Source: Gene Ontology annotations
Aspect: biological process
Evidence codes: IBA biological aspect of ancestor; IEA electronic annotation

Genes annotated directly (5):
- ormdl2 (ORMDL sphingolipid biosynthesis regulator 2): acts upstream of or within, IEA | involved in, IBA
- pla2g15 (phospholipase A2 group XV): involved in, IBA
- cerkl2: involved in, IBA
- ormdl1 (ORMDL sphingolipid biosynthesis regulator 1): acts upstream of or within, IEA | involved in, IBA
- cerk: involved in, IBA

Genes annotated directly: acts upstream of or within, IEA (6):
- acer1 (alkaline ceramidase 1)
- acer2 (alkaline ceramidase 2)
- acer3 (alkaline ceramidase 3)
- asah2 (N-acylsphingosine amidohydrolase (non-lysosomal ceramidase) 2)
- LOC100494440 (putative neutral ceramidase C)
- st6galnac6 (ST6 (alpha-N-acetyl-neuraminyl-2,3-beta-galactosyl-1,3)-N-acetylgalactosaminide alpha-2,6-sialyltransferase 6)

Further genes annotated to more specific terms (48):
hexb, sptssb, agk, LOC116409696, smpd1, neu3, cers2, gba1, sptlc2, neu4, sgms1, degs2, st8sia1, sgms2, cel.2, cel, gm2a, cers3, ugcg, gal3st1, cers1, tlcd3b, fa2h, cers5, glb1l,
sptssa, galc, cers6, neu3.2, neu1, neu3.3, ugt8, LOC108644461, st6galnac5, st3gal8, st6galnac3, st3gal2, b4galnt1, gba2, degs3, degs1, smpd4, st6galnac4, sptlc3, samd8, st3gal1, sptlc1, cers4

GO term: ceramide metabolic process
The chemical reactions and pathways involving ceramides, any N-acylated sphingoid.
Identifier: GO:0006672
Synonyms: ceramide metabolism
Parent terms: is a sphingolipid metabolic process
Child terms with annotated genes: ganglioside metabolic process (19); glycosylceramide metabolic process (6); ceramide biosynthetic process (34); ceramide catabolic process (19)
